Motor Cortex-cross-species cluster-Vip+ GABAergic Neuron 1
Homo sapiens, Enrichr library Azimuth 2023

Set type: marker genes of a cell type
Resource: https://azimuth.hubmapconsortium.org/

Genes (9):
RYR3 KCNIP4 GPR149 ZMAT4 VIP ASIC4 CBLN1 RGS16 KLF12
